positive regulation of memory T cell differentiation
Gallus gallus, Gene Ontology annotations

Any process that activates or increases the frequency, rate or extent of memory T cell differentiation.

Identifier: GO:0043382
Synonyms: positive regulation of memory T lymphocyte differentiation; positive regulation of memory T-cell differentiation; positive regulation of memory T-lymphocyte differentiation; up regulation of memory T cell differentiation; up-regulation of memory T cell differentiation; upregulation of memory T cell differentiation
Parent terms: is a positive regulation of immune effector process; is a regulation of memory T cell differentiation; is a positive regulation of T cell differentiation; is a positive regulation of immune response
Regulates: positively regulates memory T cell differentiation
Aspect: biological process
Evidence codes: IEA electronic annotation; ISS sequence or structural similarity

Genes annotated directly (1):
- PCK1 (phosphoenolpyruvate carboxykinase 1): involved in, IEA; ISS
